Arthrobacter ramosus: curated Gene Ontology annotations
Source: UniProt-GOA
Evidence codes: ISS sequence or structural similarity

4-alpha-D-(1->4)-alpha-D-glucanotrehalose trehalohydrolase activity (molecular function, GO:0033942)
- treZ (Malto-oligosyltrehalose trehalohydrolase): enables, ISS
